TMEM219 (Homo sapiens): relations recorded in curated interaction databases

TMEM219 interacts with BTNL8 (IntAct/BioGRID) [PMID 26186194, 28514442]; CASP8 (IntAct) [PMID 20353938]; CHI3L1 (IntAct) [PMID 27629921]; CHRNA3 (IntAct/BioGRID) [PMID 28514442, 33961781]; CHRNA4 (BioGRID) [PMID 33961781]; CHRNE (BioGRID) [PMID 33961781]; CLGN (BioGRID) [PMID 33961781]; CLRN2 (BioGRID) [PMID 33961781]; DIPK1A (BioGRID) [PMID 33961781]; HFE (BioGRID) [PMID 33961781]; HLA-DQA1 (BioGRID) [PMID 26186194, 28514442, 33961781]; IGFBP3 (IntAct) [PMID 20353938]; IL13 (IntAct) [PMID 27629921]; IL13RA2 (IntAct) [PMID 27629921, 29427412]; ITM2B (IntAct/BioGRID) [PMID 26186194, 28514442, 33961781]; LGALS3 (IntAct) [PMID 29427412]; LRRC52 (BioGRID) [PMID 33961781]; LRRC55 (BioGRID) [PMID 33961781]; MCOLN3 (IntAct/BioGRID) [PMID 26186194, 28514442, 33961781]; NKAIN1 (BioGRID) [PMID 33961781]; NRN1 (IntAct/BioGRID) [PMID 28514442, 33961781]; PON2 (IntAct/BioGRID) [PMID 26186194, 28514442, 33961781]; RAMP3 (BioGRID) [PMID 33961781]; SCN4A (BioGRID) [PMID 33961781]; SHANK1 (IntAct) [PMID 29144123, 30126976].
TMEM219 interacts with TCTN2 (IntAct/BioGRID) [PMID 28514442]; TTYH1 (BioGRID) [PMID 33961781]; UPK1A (IntAct/BioGRID) [PMID 28514442]; ZACN (IntAct/BioGRID) [PMID 26186194, 28514442].